GO Biological Process Annotations 2015
Organism: Homo sapiens
Source: Harmonizome

## basophil differentiation
The process in which a relatively unspecialized myeloid precursor cell acquires specialized features of a basophil cell. (Gene Ontology, GO_0030221)
Genes: GATA1, TAL1

## l-cystine transport
The directed movement of L-cystine (also known as dicysteine) into, out of or within a cell, or between cells, by means of some agent such as a transporter or pore. (Gene Ontology, GO_0015811)
Genes: CTNS, SLC1A4, SLC3A1, SLC7A9

## glucuronoside catabolic process
The chemical reactions and pathways resulting in the breakdown of glucuronosides, compound composed of a hydroxy compound linked to a glucuronate residue. (Gene Ontology, GO_0019391)
Genes: ABHD10

## oxalic acid secretion
The controlled release of oxalic acid, ethanedioic acid, by a cell or a tissue. (Gene Ontology, GO_0046724)
Genes: AGXT, SLC26A6

## n-terminal peptidyl-serine trimethylation
The trimethylation of the N-terminal serine of proteins to form the derivative N,N,N-trimethylserine. (Gene Ontology, GO_0035573)
Genes: NTMT1

## d-amino acid catabolic process
The chemical reactions and pathways resulting in the breakdown of D-amino acids, the D-enantiomers of amino acids. (Gene Ontology, GO_0019478)
Genes: DAO, DDO, DTD1, DTD2

## peptidyl-tryptophan modification
The chemical alteration of a tryptophan residue in a peptide. (Gene Ontology, GO_0018211)
Genes: DPM3, DPY19L1, DPY19L2, DPY19L3, DPY19L4

## hyaluronan biosynthetic process
The chemical reactions and pathways resulting in the formation of hyaluronan, the naturally occurring anionic form of hyaluronic acid, any member of a group of glycosaminoglycans, the repeat units of which consist of beta-1,4 linked D-glucuronyl-beta-(1,3)-N-acetyl-D-glucosamine. (Gene Ontology, GO_0030213)
Genes: ABCC5, HAS1, HAS2, HAS3, HYAL1, IL1B

## endochondral bone morphogenesis
The process in which bones are generated and organized as a result of the conversion of initial cartilaginous anlage into bone. (Gene Ontology, GO_0060350)
Genes: BMPR1B, BMPR2, CARM1

## response to uv-a
Any process that results in a change in state or activity of a cell or an organism (in terms of movement, secretion, enzyme production, gene expression, etc.) as a result of a UV-A radiation stimulus. UV-A radiation (UV-A light) spans the wavelengths 400 to 500 nm. (Gene Ontology, GO_0070141)
Genes: AKT1, CCND1, CERS1, EGFR, MME, PPID

## neural crest formation
The formation of the specialized region of ectoderm between the neural ectoderm (neural plate) and non-neural ectoderm. The neural crest gives rise to the neural crest cells that migrate away from this region as neural tube formation procedes. (Gene Ontology, GO_0014029)
Genes: LRP6

## protein deamination
The removal of an amino group from a protein amino acid. (Gene Ontology, GO_0018277)
Genes: LOXL1, LOXL2

## microtubule anchoring at centrosome
Any process in which a microtubule is maintained in a specific location in a cell by attachment to a centrosome. (Gene Ontology, GO_0034454)
Genes: BBS4, HOOK3, NIN, PCM1

## regulation of t cell extravasation
Any process that modulates the frequency, rate or extent of T cell extravasation. (Gene Ontology, GO_2000407)
Genes: CCR2, FADD, RIPK3

## mitochondrial trna 3'-trailer cleavage, endonucleolytic
Endonucleolytic cleavage of the 3'-end of the pre-tRNA as part of the process of generating the mature 3'-end of the tRNA in the mitochondrion. (Gene Ontology, GO_0072684)
Genes: ELAC2

## replicative cell aging
The process associated with progression of the cell from its inception to the end of its lifespan that occurs as the cell continues cycles of growth and division. (Gene Ontology, GO_0001302)
Genes: CHEK2, ERCC1, ROMO1, TP63, WRN

## cardiac pacemaker cell differentiation
The process in which a relatively unspecialized cell acquires specialized features of a pacemaker cell. Pacemaker cells are specialized cardiomyocytes that are responsible for regulating the timing of heart contractions. (Gene Ontology, GO_0060920)
Genes: MESP1

## biphenyl catabolic process
The chemical reactions and pathways resulting in the breakdown of biphenyl, a toxic aromatic hydrocarbon used as a heat transfer agent, as a fungistat in packaging citrus fruits and in plant disease control. Biphenyl can be chlorinated with 1-10 chlorine molecules to form polychlorinated biphenyls (PCBs). (Gene Ontology, GO_0070980)
Genes: UGT1A1

## maternal aggressive behavior
Aggressive behavior of a female to protect her offspring from a threat. (Gene Ontology, GO_0002125)
Genes: AVP, AVPR1A, CRHBP, OXT

## purine ribonucleoside diphosphate biosynthetic process
The chemical reactions and pathways resulting in the formation of purine ribonucleoside diphosphate, a compound consisting of a purine base linked to a ribose sugar esterified with diphosphate on the sugar. (Gene Ontology, GO_0009180)
Genes: AK1, AK2, AK3, AK5, GUK1

## sphingomyelin catabolic process
The chemical reactions and pathways resulting in the breakdown of sphingomyelin, N-acyl-4-sphingenyl-1-O-phosphorylcholine. (Gene Ontology, GO_0006685)
Genes: ENPP7, SMPD1, SMPD3, SMPD4, SMPDL3A, SMPDL3B

## ceramide transport
The directed movement of ceramides into, out of or within a cell, or between cells, by means of some agent such as a transporter or pore. Ceramides are a class of lipid composed of sphingosine linked to a fatty acid. (Gene Ontology, GO_0035627)
Genes: ABCA12, CERT1, CPTP, PLEKHA8

## regulation of cell diameter
Any process that modulates the diameter of a cell, the length of a line segment that crosses through the center of a circular section through a cell. (Gene Ontology, GO_0060305)
Genes: PLEK

## s-adenosylmethioninamine biosynthetic process
The chemical reactions and pathways resulting in the formation of S-adenosylmethioninamine, (5-deoxy-5-adenosyl)(3-aminopropyl) methylsulfonium salt. (Gene Ontology, GO_0006557)
Genes: AMD1

## phytosphingosine biosynthetic process
The chemical reactions and pathways resulting in the formation of phytosphingosine, (2S,3S,4R)-2-aminooctadecane-1,3,4-triol. (Gene Ontology, GO_0071602)
Genes: ACER3

## proteoglycan catabolic process
The chemical reactions and pathways resulting in the breakdown of proteoglycans, any glycoprotein in which the carbohydrate units are glycosaminoglycans. (Gene Ontology, GO_0030167)
Genes: ADAMTS12, GPC1, HPSE

## definitive erythrocyte differentiation
Erythrocyte differentiation which occurs as part of the process of definitive hemopoiesis. (Gene Ontology, GO_0060318)
Genes: NCOR1, SMARCA4, TGFBR3, ZFPM1

## positive regulation of erythrocyte aggregation
Any process that activates or increases the frequency, rate, or extent of erythrocyte aggregation. (Gene Ontology, GO_0034120)
Genes: LGALS1

## regulation of synaptic vesicle clustering
Any process that modulates the frequency, rate or extent of synaptic vesicle clustering. (Gene Ontology, GO_2000807)
Genes: PTEN

## positive regulation of eosinophil degranulation
Any process that activates or increases the frequency, rate or extent of eosinophil degranulation. (Gene Ontology, GO_0043311)
Genes: F2RL1, STX4

